Organism: Homo sapiens
Source: Enrichr library lncHUB lncRNA Co-Expression
Set type: genes whose expression correlates most with the named gene across public RNA-seq samples
Resource: https://amp.pharm.mssm.edu/lnchub/

Genes (100):
- HPS4 (HPS4 biogenesis of lysosomal organelles complex 3 subunit 2)
- CABLES1 (Cdk5 and Abl enzyme substrate 1)
- TRIM63 (tripartite motif containing 63)
- AGPAT1 (1-acylglycerol-3-phosphate O-acyltransferase 1)
- FZD9 (frizzled class receptor 9)
- MAD1L1 (mitotic arrest deficient 1 like 1)
- PPT2 (palmitoyl-protein thioesterase 2)
- GYPC (glycophorin C (Gerbich blood group))
- DET1 (DET1 partner of COP1 E3 ubiquitin ligase)
- CRTAC1 (cartilage acidic protein 1)
- VAT1 (vesicle amine transport 1)
- GMPR (guanosine monophosphate reductase)
- SOX10 (SRY-box transcription factor 10)
- RENBP (renin binding protein)
- CTNS (cystinosin, lysosomal cystine transporter)
- FLYWCH1 (FLYWCH-type zinc finger 1)
- OR7A5 (olfactory receptor family 7 subfamily A member 5)
- EXTL1 (exostosin like glycosyltransferase 1)
- FAM53B (family with sequence similarity 53 member B)
- SLC45A2 (solute carrier family 45 member 2)
- C10orf90 (chromosome 10 open reading frame 90)
- ST6GALNAC2 (ST6 N-acetylgalactosaminide alpha-2,6-sialyltransferase 2)
- OR7C1 (olfactory receptor family 7 subfamily C member 1)
- TMEM201 (transmembrane protein 201)
- SLC24A5 (solute carrier family 24 member 5)
- RAB38 (RAB38, member RAS oncogene family)
- PARVB (parvin beta)
- LGI3 (leucine rich repeat LGI family member 3)
- PMEL (premelanosome protein)
- EFCAB5 (EF-hand calcium binding domain 5)
- SYDE1 (synapse defective Rho GTPase activating protein 1)
- SLC6A15 (solute carrier family 6 member 15)
- HACL2 (2-hydroxyacyl-CoA lyase 2)
- SAMM50 (SAMM50 sorting and assembly machinery component)
- SLC7A4 (solute carrier family 7 member 4)
- TYRP1 (tyrosinase related protein 1)
- ITPKB (inositol-trisphosphate 3-kinase B)
- SNX8 (sorting nexin 8)
- ABCD1 (ATP binding cassette subfamily D member 1)
- TMEM200C (transmembrane protein 200C)
- GYG2 (glycogenin 2)
- VPS33B (VPS33B late endosome and lysosome associated)
- C16orf96 (chromosome 16 open reading frame 96)
- GLMP (glycosylated lysosomal membrane protein)
- ALX1 (ALX homeobox 1)
- IRF4 (interferon regulatory factor 4)
- CA14 (carbonic anhydrase 14)
- MMP17 (matrix metallopeptidase 17)
- CLN6 (CLN6 transmembrane ER protein)
- GAPDHS (glyceraldehyde-3-phosphate dehydrogenase, spermatogenic)
- ZBTB9 (zinc finger and BTB domain containing 9)
- TSPAN10 (tetraspanin 10)
- SLC6A17 (solute carrier family 6 member 17)
- ADCK1 (aarF domain containing kinase 1)
- CAPN3 (calpain 3)
- CDK2 (cyclin dependent kinase 2)
- TEKTIP1 (tektin bundle interacting protein 1)
- ZNF749 (zinc finger protein 749)
- MFSD12 (major facilitator superfamily domain containing 12)
- OCA2 (OCA2 melanosomal transmembrane protein)
- DIPK1B (divergent protein kinase domain 1B)
- TFAP2A (transcription factor AP-2 alpha)
- P2RX7 (purinergic receptor P2X 7)
- PIR (pirin)
- TBC1D7 (TBC1 domain family member 7)
- CCDC140 (CCDC140 long non-coding RNA)
- CHCHD6 (coiled-coil-helix-coiled-coil-helix domain containing 6)
- MYO10 (myosin X)
- GPR143 (G protein-coupled receptor 143)
- MGAT5B (alpha-1,6-mannosylglycoprotein 6-beta-N-acetylglucosaminyltransferase B)
- FNDC10 (fibronectin type III domain containing 10)
- SOX1 (SRY-box transcription factor 1)
- WDR81 (WD repeat domain 81)
- LNP1 (leukemia NUP98 fusion partner 1)
- LRRN4CL (LRRN4 C-terminal like)
- TRPM1 (transient receptor potential cation channel subfamily M member 1)
- ASB11 (ankyrin repeat and SOCS box containing 11)
- MAP3K11 (mitogen-activated protein kinase kinase kinase 11)
- MLANA (melan-A)
- LZTS1 (leucine zipper tumor suppressor 1)
- NSG1 (neuronal vesicle trafficking associated 1)
- PHACTR1 (phosphatase and actin regulator 1)
- ST3GAL4 (ST3 beta-galactoside alpha-2,3-sialyltransferase 4)
- ABCB5 (ATP binding cassette subfamily B member 5)
- HSPB2 (heat shock protein family B (small) member 2)
- PKNOX2 (PBX/knotted 1 homeobox 2)
- RGS12 (regulator of G protein signaling 12)
- RTTN (rotatin)
- PAX3 (paired box 3)
- ACCSL (1-aminocyclopropane-1-carboxylate synthase homolog (inactive) like)
- KCNAB2 (potassium voltage-gated channel subfamily A regulatory beta subunit 2)
- TBC1D16 (TBC1 domain family member 16)
- CLCN7 (Cl-/H+ antiporter 7)
- TYR (tyrosinase)
- KCNG2 (potassium voltage-gated channel modifier subfamily G member 2)
- MITF (melanocyte inducing transcription factor)
- RGS20 (regulator of G protein signaling 20)
- PNMA6A (PNMA family member 6A)
- PPT2-EGFL8 (PPT2-EGFL8 readthrough (NMD candidate))
- NFKBIL1 (NFKB inhibitor like 1)

Set: TFAP2A-AS1
